Organism: Mus musculus
Source: Enrichr library MGI Mammalian Phenotype 2017
Set type: genes associated with a phenotype

Genes (133):
Col4a5, Pkd1, Daam1, Mapkbp1, Tns2, Slc26a3, Bdkrb2, Ar, Slc25a4, Wwox, Ace, Zdhhc13, Hgsnat, Ppp3ca, Gcnt2, Cys1, Chd2, Bcl2l11, Pak1, Hspa4l, Macrod2, Nek1, Hnrnpd, Slc47a1, Pmm2,
Bbs4, Ank1, Upk3a, Cth, Zscan10, Pck1, Dscc1, Ntrk2, Cav1, Col4a4, Pkd2, Blvrb, Adgrf5, Sec24a, Trip13, Ptgs2, Uox, Slc38a3, Ca7, Htr3a, Pik3c2a, Vegfa, Pdgfrb, Htr4, Pou3f3,
Ltbp1, Upk2, Rhou, Arl8b, Bicc1, Cox19, Lat, Nphp3, Lypd6b, Eya1, Cacna1b, Glis2, Lep, Rrm2b, Cldn7, Gria1, REN, Invs, Atp8a1, Cd2ap, Txnip, Tmem218, Tnfaip1, Hmox1, Elmod1,
Sms, Sptb, Gnao1, Atp6v0a4, Fas, Slc12a1, Arid5b, Slc14a1, Slc4a1, Aqp3, Scarf1, Zfp950, Xdh, Lama5, Fgf23, Edn2, Dusp1, Cd1d1, Gne, Bmal1, Magi2, Xylt2, Aqp2, Arhgdia, Hadha,
Wwtr1, Scube3, Tfap2b, Gimap6, Zbtb20, Tmprss15, Aqp11, Myo7a, App, Ptgis, Spp1, Lin7c, Pilra, Serpine1, Nphs2, Sgpl1, Ccr1, Bcl2, Tiparp, Ndrg4, Sod2, Aprt, Baz1a, Cbln3, Cr1l,
Col4a3, Umod, Sdc4, Kiss1r, Agtr1a, C1galt1, Nos3, Bcr

Gene list: MP:0005565 increased blood urea nitrogen level
